GO term: cellular response to butyrate
Species: Mus musculus
Database: Gene Ontology annotations
Description: Any process that results in a change in state or activity of a cell (in terms of movement, secretion, enzyme production, gene expression, etc.) as a result of a butyrate stimulus.
Identifier: GO:1903545
Parent terms: is a cellular response to fatty acid; is a response to butyrate
Aspect: biological process
Evidence codes: IEA electronic annotation

Genes annotated directly (2):
- Camp (cathelicidin antimicrobial peptide): involved in, IEA
- Cldn1 (claudin 1): involved in, IEA
